Gene list: FGFR1
Species: Homo sapiens
Database: Harmonizome dataset Kinase Library Tyrosine Kinome Atlas
Description: fibroblast growth factor receptor 1. The protein encoded by this gene is a member of the fibroblast growth factor receptor (FGFR) family, where amino acid sequence is highly conserved between members and throughout evolution. FGFR family members differ from one another in their ligand affinities and tissue distribution. A full-length representative protein consists of an extracellular region, composed of three immunoglobulin-like domains, a single hydrophobic membrane-spanning segment and a cytoplasmic tyrosine kinase domain. The extracellular portion of the protein interacts with fibroblast growth factors, setting in motion a cascade of downstream signals, ultimately influencing mitogenesis and differentiation. This particular family member binds both acidic and basic fibroblast growth factors and is involved in limb induction. Mutations in this gene have been associated with Pfeiffer syndrome, Jackson-Weiss syndrome, Antley-Bixler syndrome, osteoglophonic dysplasia, and autosomal dominant Kallmann syndrome 2. Chromosomal aberrations involving this gene are associated with stem cell myeloproliferative disorder and stem cell leukemia lymphoma syndrome. Alternatively spliced variants which encode different protein isoforms have been described; however, not all variants have been fully characterized. [provided by RefSeq, Jul 2008] (NCBI Entrez Gene Database, 2260)
Set type: kinase
Association: substrate-kinase associations from high-thorughput and low-thoroughput phosphoproteomics data
Measurement: protein expression by mass spectrometry

Genes (100):
PM20D2 SH2D1B DLG3 DLG2 ARHGEF40 KMT5A KCNN1 ALOX5 KCTD12 MND1 TRPC6 CHAF1B ATXN1 ARHGAP30 TIGIT TLK1 SEC14L3 SEC14L2 EIF1B EIF1 CNOT9 TLK2 THEMIS2 SYNCRIP CEP170B
SLC12A5 FCHO1 MELK PPP2CA LRBA PPP2R5E NAALADL2 RALGPS2 MAP4 LURAP1L LSM14B SLC7A6 CARD9 RCN2 TRIOBP SIPA1L1 UNG GCSAML RPL8 HCST IRS4 MUC16 SLITRK4 GNL1 SLITRK6
LST1 MAT2A PRUNE2 CMKLR1 FKBP5 CLMP PLPPR4 GRAMD4 IL7R TFIP11 FAF2 USP31 SH2B1 FPR2 RERE PWP2 MCC EML4 GCHFR LRRK1 MYL12B RABL6 ZCCHC3 NOLC1 NDUFB10
TERB1 STARD13 PDS5B SRL GOT2 DDIAS ELFN2 PSMB4 SH2D3C DCAF13 MRTFB PTBP3 CLDN1 RAF1 LAX1 HINT1 NIPSNAP1 NAV1 N4BP3 MRPS27 GTF2E1 THADA TRIP11 DGAT1 LRP4
